Organism: Canis lupus familiaris
Source: Gene Ontology annotations
Aspect: biological process
Evidence codes: IEA electronic annotation

Genes annotated directly (1):
- TMEM102 (transmembrane protein 102): involved in, IEA

Further genes annotated to more specific terms (14):
ZNF205, SLC25A5, SLC25A4, LOC478277, SLC25A31, SLC35F6, GSK3A, ACAA2, LRRK2, SLC25A6, A0A8I3Q5C3, HIP1R, GSK3B, MPV17L

GO term: regulation of mitochondrial outer membrane permeabilization involved in apoptotic signaling pathway
Any process that modulates the frequency, rate or extent of mitochondrial outer membrane permeabilization involved in apoptotic signaling pathway.
Identifier: GO:1901028
Synonyms: regulation of MOMP
Parent terms: is a regulation of mitochondrion organization; is a regulation of mitochondrial membrane permeability; is a regulation of transport
Regulates: regulates mitochondrial outer membrane permeabilization
Child terms with annotated genes: negative regulation of mitochondrial outer membrane permeabilization involved in apoptotic signaling pathway (9); positive regulation of mitochondrial outer membrane permeabilization involved in apoptotic signaling pathway (5)
